Transcription factor: ZNF599 (zinc finger protein 599)
Species: Homo sapiens
Database: ChEA3 tissue library, brain
Content: genes co-expressed with the factor in samples of this tissue

Co-expressed genes (300):
RP11-480D4.4, RP11-401G5.1, TRIM64FP, COX6CP2, ZNF33CP, IMMP1LP1, LDHAP4, RP11-397E7.4, RP1-85D24.2, CFL1P8, RP11-373A6.1, KRT38, RP11-959F10.4, TREML4, PRODH2, CYLC1, SLC25A5P7, RP11-386I23.1, THAP6, EYA3, AL365202.1, MROH2B, CTC-507E2.2, RP11-831F12.3, RP11-762H8.2,
CUEDC2, HCAR1, ZC3H11A, RP11-515E23.1, ALDH7A1P1, CTD-2554C21.2, NIBAN3, FOXD4L3, PDE6A, RBM17P1, NECTIN3, IMP3P2, DDX47, PRAP1, UGT2A1, RP11-118N24.2, TCF23, IL12RB1, KRTAP2-2, ZNF551, PKD1L2, PATE4, NBPF14, RP1-76C18.1, PSMA2,
BTNL3, RP11-307A17.2, TRPM8, VIRMA, CNOT9, IQANK1, TTC22, CYP4F23P, ZNF286A, IKZF3, CYP4F8, KIR3DX1, AC006160.8, RP11-524L6.4, LRRC74B, ZNF554, RPL5P21, SLC6A14, OR52A1, SMC3, LDHAL6CP, MRPL33, ZNF286B, CCDC70, SLC14A2,
THRAP3, FOXL2NB, PRRG4, SIGLEC11, ZNF225, ZNF835, C6orf132, TNFSF11, RDH16, WNK3, BIRC8, OLA1P3, RBM17P2, COLEC11, GDI2P2, AKR1B15, PIPOX, RP11-286N22.8, RPL7, ADH4, GOLGA8VP, AHCYP4, ASZ1, TMPRSS11B, SRSF3,
ZNF716, SHISAL2A, EIF6, PBOV1, SPN, KCNA7, SARNP, ANKRD10, SACK1F, TOR1AIP2, STMND1, EMX2, NUP155, CATSPERB, PTBP2, MED17, RP11-367H5.8, ZNF969P, PTPN7, MDM4, AC074338.4, MIA2, CDKAL1, MTPAP, OR4K5,
C2CD4A, SPRY1, CSNK1A1, ABCC13, TTC39C, DPYSL2, NLRP12, SLC36A3, LSM12, UGT1A1, ATP1B4, PSMD11, AP002962.1, TRAPPC2, TNFRSF9, NUP37, ZNF674, NUP107, EFCAB3, ZNF814, LYL1, INSL6, ZBTB8B, RP13-198D9.4, PSMB5,
SLC26A6, SLC25A34, RP11-477E3.2, CKS2, RGPD5, PARP15, AC156455.2, LY9, DOCK8-AS1, SFXN2, SIRPB3P, CABP4, NMNAT1, AC083899.1, PPIL1P1, GGT6, RP11-798G7.4, RPL7P25, OTUD6A, TRAIP, RPSAP45, RP4-635E18.9, NCF1, SKINT1L, CTCFL,
ALG11, CD180, SINHCAF, RPAIN, RP11-455G16.1, HERC2P8, RASGRP4, CCDC38, ANKLE1, GIPR, ADGRE2, CTRC, HERC2P5, FOXM1, SFTPB, RP11-300I6.5, MTND1P15, SET, GALR1, PLA2G7, RP11-466F5.6, SEC22A, F2RL3, METAP1, A1CF,
RP5-1000K24.2, KLHL28, KANSL1, RP11-1023L17.1, CHP1, EXOG, H3P6, DCAF16, C1orf56, MPP4, TOB1, KCP, ARID2, MRLN, PGM3, SLX4IP, SLC25A5P3, RAD51B, AP1S3, C5AR2, LEP, HSD17B2, RP11-268I9.1, RP11-153M7.3, TRA2A,
SPIB, SAR1A, MARCKS, TBX4, TLCD2, AMD1P4, DSG3, SEC24A, PRDM7, MIOX, LLNLF-187D8.1, AC008072.1, MEIOC, MRPS31P5, MR1, DELEC1, TPTE2P2, CLEC4C, MIS12, CTC-281F24.3, RP11-402K9.1, CCL28, POTEC, SLFN12L, SLC5A1,
IGHVII-28-2, LCLAT1, CIMIP5, IQCH, RP11-646I6.3, IQCF3, CASP10, FYB2, TEX35, AASS, ADNP, SLC22A25, RP11-995C19.2, RALGAPA2, TOGARAM2, EEF1A1P9, DFFA, SDR42E1, RP11-97F8.1, MEFV, ATP8B3, TUBA1A, LPAL2, TBCCD1, CA5A,
SRSF10, ARL17B, MTCO1P29, RO60, FER1L5, LINC00680, COA3, TMEM236, AGO3, TRIM72, S100PBP, FGD2, SLC25A45, RP11-139K1.2, DUOX2, PAICS, RP11-572P18.1, PPIAP11, KLF8, SYNE2, OSTC, ZNF793, RP11-172C16.4, CUL1P1, ZFP42
